GO term: organic acid transport
Species: Candida albicans SC5314
Database: Gene Ontology annotations
Description: The directed movement of organic acids, any acidic compound containing carbon in covalent linkage, into, out of or within a cell, or between cells, by means of some agent such as a transporter or pore.
Identifier: GO:0015849
Parent terms: is a transport
Child terms with annotated genes: carboxylic acid transport (63)
Aspect: biological process
Evidence codes: ISS sequence or structural similarity

Genes annotated directly (1):
- CAALFM_CR09700WA (uncharacterized protein): acts upstream of or within, ISS PMID:19055746

Further genes annotated to more specific terms (63):
HNM1, CAALFM_C404250WA, CAN1, CAALFM_CR08610WA, UGA6, DAL52, FAA4, CAALFM_C604110WA, PTH1, CAALFM_CR04760CA, GAP2, MUP1, CAALFM_C307850WA, GNP2, FAT1, GAP1, SFC1, HNM4, GIT3, AVT4, DAL8, SLY41, CAALFM_CR04920WA, YMC1, GPT1,
AGC1, GIT4, CAALFM_C403700WA, CAALFM_C107820WA, CAALFM_C106980CA, CAALFM_CR05480WA, DAL5, CTP1, CAALFM_C402080WA, JEN2, JEN1, CAALFM_C305380WA, ARG11, AVT1, CAALFM_C603390WA, ARO1, PXA2, BIO5, UGA4, CAALFM_C603540WA, PXA1, CAALFM_C402510WA, CAALFM_C700230WA, TPO5, YHM2,
DAL9, CAALFM_C202580WA, ATO1, VHT1, CAALFM_C602650CA, CAALFM_C503470CA, CAALFM_C200550WA, CAALFM_C302620CA, CAALFM_C202790CA, CAALFM_C106510CA, RUT1, CAALFM_C207580WA, YMC2
